Organism: Schizosaccharomyces pombe
Source: Gene Ontology annotations
Aspect: molecular function
Evidence codes: IBA biological aspect of ancestor; IDA direct assay; IEA electronic annotation; NAS non-traceable author statement

Genes annotated directly (9):
- hrp1 (CENP-A chaperone, CHD family Hrp1): enables, IDA PMID:10756203; IBA; IEA
- hrp3 (CHD family chromatin remodeller Hrp3): enables, IDA PMID:22990236; IBA; IEA
- ino80 (chromatin-remodeling ATPase Ino80): enables, NAS; IEA
- mit1: enables, IBA
- rhp16 (ATP-dependent helicase): enables, NAS
- rhp26 (SNF2 family helicase Rhp26): enables, IBA
- rvb1 (chaperone, AAA family ATPase Rvb1): enables, NAS
- rvb2 (chaperone, AAA family ATPase Rvb2): enables, NAS
- snf21 (RSC-type complex ATPase Snf21): enables, IEA

Complexes and other annotated entities (4):
- RSC chromatin remodelling complex: enables, NAS PMID:18622392
- Snf2/HDAC repressor complex: enables, NAS PMID:17289569
- SWI/SNF chromatin remodelling complex: enables, NAS PMID:18622392
- Swr1 chromatin remodelling complex: enables, NAS PMID:19915592

Further genes annotated to more specific terms (8):
- fft1
- abo2 (ATPase histone chaperone)
- slm9 (histone H3.3-H4 chaperone, HIR complex WD repeat subunit Hip2)
- swr1
- fft2 (protein Fft2)
- snf22
- fft3 (protein Fft3)
- abo1 (ATPase histone chaperone Abo1)

GO term: ATP-dependent chromatin remodeler activity
An activity, driven by ATP hydrolysis, that modulates the contacts between histones and DNA, resulting in a change in chromosome architecture within the nucleosomal array, leading to chromatin remodeling.
Identifier: GO:0140658
Synonyms: ATP hydrolysis-dependent chromatin remodeler activity; ATP-dependent chromatin remodeller activity; ATPase-dependent chromatin remodeler activity
Parent terms: is a ATP-dependent activity, acting on DNA
Child terms with annotated genes: ATP-dependent histone chaperone activity (5); histone octamer slider activity (6)
